# spondylometaphyseal dysplasia with cone-rod dystrophy

Organism: Xenopus tropicalis
Source: Alliance of Genome Resources disease annotations
Evidence codes: IEA electronic annotation

A spondylometaphyseal dysplasia characterized by postnatal growth deficiency, profound short stature, rhizomelia with bowing of the lower extremities, platyspondyly with anterior vertebral protrusions, progressive metaphyseal irregularity and cupping with shortened tubular bones, and early-onset progressive visual impairment associated with a pigmentary maculopathy and electroretinographic evidence of cone-rod dysfunction that has material basis in homozygous or compound heterozygous mutation in the PCYT1A gene on chromosome 3q29.

Associated genes (1):
- pcyt1a (phosphate cytidylyltransferase 1A, choline): implicated via orthology, IEA based on PCYT1A (Hsa)

Identifier: DOID:0112300
Synonyms: SMD-CRD; SMDCRD; spondylometaphyseal dysplasia-cone-rod dystrophy syndrome
Parent terms: is a autosomal recessive disease; is a spondylometaphyseal dysplasia; is a retinitis pigmentosa
